Liver Diseases
Homo sapiens, miEAA, MNDR precursor

microRNAs (12):
- hsa-mir-663a
- hsa-mir-486-1
- hsa-mir-124-2
- hsa-mir-151a
- hsa-mir-124-3
- hsa-mir-1972-1
- hsa-mir-371a
- hsa-mir-451a
- hsa-mir-1184-1
- hsa-mir-509-1
- hsa-mir-664a
- hsa-mir-203a
